Organism: Homo sapiens
Source: Enrichr library Rummagene signatures
Set type: gene sets mined from supplementary tables of open-access papers
Resource: https://rummagene.com/

Labelled up (41):
BMPR2, BST2, CALU, CCR5, CCR7, CD22, CD274, CD38, CD40, CD69, CD83, CD86, CYBB, DMKN, FAS, FFAR2, GPR84, HLA-DRA, HLA-DRB1, HLA-DRB3, HLA-DRB4, HLA-DRB5, IL2RA, ISG15, LILRA1,
LILRA2, LILRA3, LILRA4, LILRA6, LILRB1, LILRB2, LILRB5, SEMA4A, SIGLEC1, SIGLEC24P, SIGLECL1, SLAMF1, SLAMF7, SLC39A8, SSTR2, TMEM123

Gene set: PMC7897682-Table 4.xlsx-S4B - CD14 Monocytes Up-Unnamed 2
Study: PMC7897682
